Organism: Homo sapiens
Source: Enrichr library Rare Diseases AutoRIF Gene Lists
Set type: genes associated with a disease
Resource: https://amp.pharm.mssm.edu/geneshot/

Genes (102):
MCL1, JAK1, PTEN, CASP8, GATA2, TET2, CD4, CBFB, SF3B1, CD22, STAT3, CR1, IKZF1, EFS, MYH11, KRAS, HP, EZH2, CR2, CD7, IDH1, TERT, MMUT, CD14, MPO,
PAX5, DNMT1, ABL1, CALR, CEBPA, IDH2, CXCR4, KMT2A, NPM1, RARA, NOTCH1, BCL2, POLE, GALE, DNMT3A, CD38, BCR, RUNX1T1, KIT, U2AF1, MYC, CDK4, SRC, TF, CSF3R,
CBL, CDKN2A, GATA1, ETV6, FLT3, NRM, MPL, CD19, SRSF2, CARS1, GAN, CDKN1A, REN, ABCB1, TCF3, CD33, MEIS1, CD28, MSC, SCT, CCK, ASXL1, MTOR, CASP3, BAD,
PML, CRP, MYB, CD34, CXCL12, NRAS, KDM1A, DOT1L, ELN, TNF, TAL1, ERG, WT1, TP53, ATM, BAX, MDM2, RUNX1, CD44, MECOM, BRD4, FGFR1, NUP98, HOXA9, JAK2,
CRLF2, PTPN11

Gene list: Acute non lymphoblastic leukemia
